Set: Photoreceptor cells in Eye
Species: Homo sapiens
Database: Enrichr library Descartes Cell Types and Tissue 2021
Set type: marker genes of a cell type
Resource: https://descartes.brotmanbaty.org/bbi/human-gene-expression-during-development/

Genes (50):
- ATP6V0D2 (ATPase H+ transporting V0 subunit d2)
- C7orf33 (chromosome 7 open reading frame 33)
- CDHR1 (cadherin related family member 1)
- CERKL (CERK like autophagy regulator)
- CHRNB4 (cholinergic receptor nicotinic beta 4 subunit)
- CNGB1 (cyclic nucleotide gated channel subunit beta 1)
- COX5BP2 (cytochrome c oxidase subunit 5B pseudogene 2)
- DRGX (dorsal root ganglia homeobox)
- EGFLAM (EGF like, fibronectin type III and laminin G domains)
- EGFLAM-AS1 (EGFLAM antisense RNA 1)
- EYS (EGF-like photoreceptor maintenance factor)
- FAAHP1 (fatty acid amide hydrolase pseudogene 1)
- GNAT1 (G protein subunit alpha transducin 1)
- GNAT2 (G protein subunit alpha transducin 2)
- GPC5 (glypican 5)
- GPC5-IT1 (GPC5 intronic transcript 1)
- HOTAIRM1 (HOXA transcript antisense RNA, myeloid-specific 1)
- HTR1F (5-hydroxytryptamine receptor 1F)
- IMPG1 (interphotoreceptor matrix proteoglycan 1)
- IMPG2 (interphotoreceptor matrix proteoglycan 2)
- KCNV2 (potassium voltage-gated channel modifier subfamily V member 2)
- KDM4A-AS1 (KDM4A antisense RNA 1)
- LINC00383 (long independently transcribed non-coding RNA 383)
- LINC00457 (long independently transcribed non-coding RNA 457)
- LINC00463 (long independently transcribed non-coding RNA 463)
- LINC00575 (long independently transcribed non-coding RNA 575)
- LINC01053 (long independently transcribed non-coding RNA 1053)
- LRIT2 (leucine rich repeat, Ig-like and transmembrane domains 2)
- LRIT3 (leucine rich repeat, Ig-like and transmembrane domains 3)
- MAK (male germ cell associated kinase)
- MPP4 (MAGUK p55 scaffold protein 4)
- MTND1P36 (MT-ND1 pseudogene 36)
- NPTX1 (neuronal pentraxin 1)
- NR2E3 (nuclear receptor subfamily 2 group E member 3)
- OLAH (oleoyl-ACP hydrolase)
- PCAT4 (prostate cancer associated transcript 4)
- PDC (phosducin)
- PRICKLE2-AS2 (PRICKLE2 antisense RNA 2)
- RPGRIP1 (RPGR interacting protein 1)
- RPL18P11 (ribosomal protein L18 pseudogene 11)
- RPL30P7 (ribosomal protein L30 pseudogene 7)
- SAMD7 (sterile alpha motif domain containing 7)
- SNORA75 (small nucleolar RNA, H/ACA box 75)
- SSTR5-AS1 (SSTR5 antisense RNA 1)
- SUSD2 (sushi domain containing 2)
- TERT (telomerase reverse transcriptase)
- TMEM244 (transmembrane protein 244)
- UNCX (UNC homeobox)
- USH2A (usherin)
- Y RNA
